acquired angioedema
Homo sapiens, Rat Genome Database disease ontology annotations

An angioedema that is characterized by an acquired deficiency of (C1-INH) caused by either consumption or inactivation.

Identifier: DOID:0080941
Synonyms: AEACEI; angioedema induced by ACE inhibitors
Parent terms: is a angioedema
Evidence codes: EXP inferred from experiment; IAGP association of genotype and phenotype; IEP expression pattern

Genes annotated directly (6):
- F12 (coagulation factor XII): disease progression, IEP PMID:9129025
- F2 (coagulation factor II, thrombin): disease progression, IEP PMID:9129025
- KNG1 (kininogen 1): EXP from CTD PMID:9734886
- XPNPEP2 (X-prolyl aminopeptidase 2): IAGP from ClinVar; IAGP from ClinVar PMID:25741868 | susceptibility, IAGP from OMIM
- F7 (coagulation factor VII): disease progression, IEP PMID:9129025
- SERPING1 (serpin family G member 1): EXP from CTD PMID:23406939
